mmu-miR-673-3p
Mus musculus, DIANA-TarBase v9

Targets supported by HITS-CLIP (2):
Rgp1, Palb2
